# FBXL5

Organism: Homo sapiens
Source: miEAA, NPInter mature

microRNAs (62):
hsa-miR-876-3p, hsa-miR-4282, hsa-miR-183-3p, hsa-miR-126-3p, hsa-miR-106b-3p, hsa-miR-574-3p, hsa-miR-944, hsa-miR-875-3p, hsa-miR-520b-3p, hsa-miR-205-3p, hsa-miR-519c-3p, hsa-miR-302c-3p, hsa-miR-582-3p, hsa-miR-3148, hsa-miR-455-3p, hsa-miR-20a-3p, hsa-miR-1193, hsa-miR-302e, hsa-miR-548a-5p, hsa-miR-4295, hsa-miR-130a-3p, hsa-miR-3167, hsa-miR-520e-3p, hsa-miR-522-3p, hsa-miR-520d-3p,
hsa-miR-545-3p, hsa-miR-130b-3p, hsa-miR-548j-5p, hsa-miR-590-3p, hsa-miR-224-3p, hsa-miR-106a-3p, hsa-miR-372-3p, hsa-miR-548i, hsa-miR-520a-3p, hsa-miR-1288-3p, hsa-miR-302a-3p, hsa-miR-145-3p, hsa-miR-616-3p, hsa-miR-302d-3p, hsa-miR-146a-3p, hsa-miR-302b-3p, hsa-miR-520c-3p, hsa-miR-301a-3p, hsa-miR-607, hsa-miR-301b-3p, hsa-miR-146b-3p, hsa-miR-373-3p, hsa-miR-331-3p, hsa-miR-1321, hsa-miR-17-3p,
hsa-miR-526b-3p, hsa-miR-93-3p, hsa-miR-454-3p, hsa-miR-382-3p, hsa-miR-548c-3p, hsa-miR-519a-3p, hsa-miR-606, hsa-miR-181c-3p, hsa-miR-20b-3p, hsa-miR-519d-3p, hsa-miR-548s, hsa-miR-519b-3p
